Transcription factor: ZNF615 (zinc finger protein 615)
Species: Homo sapiens
Database: ChEA3 tissue library, skin
Content: genes co-expressed with the factor in samples of this tissue

Co-expressed genes (300):
REST, PCMTD1, FBXO3, BRWD3, FBXW7, POLI, SMIM14, ARHGAP12, ZFP14, NDUFA5, RAB28, PREPL, YIPF6, TRAPPC6B, RAB1A, C2orf69, PJA2, TMEM106B, ZC2HC1A, ZNF224, CDC37L1, GRSF1, ARID4B, ZNF677, LRIG2,
KMT2E, ZNF273, PANK1, ZNF138, SMAD5, CLCN3, TRA2A, MTHFD2L, AFTPH, TMEM168, MIER3, FAM135A, PPM1B, CLPX, VPS36, YTHDC1, PPP1R2, RPL23, CLK4, ZC3H11A, GLB1L3, FAM76B, TFAP2C, CD1A, SIAH1,
PRRC1, ANKRD46, ZFAND6, ATAD2B, MAP4K5, CDC42SE2, ZBTB18, PSMD5, CLEC2A, LMBRD1, MINDY3, EIF4E, ALG13, DZANK1, NAB1, FAM204A, CARD8, P2RY1, MBTD1, CMTR2, CH507-9B2.9, HIPK1, ZBTB43, PDCD4, ZNF772,
NADK2, MTMR11, ACADL, CHPT1, AADACL2, SMARCAD1, SRRM1, AC005251.3, GAN, LEPR, HECA, FAM153B, CA13, NAP1L2, PPP4R3A, USP6, GATM, RMND5A, BKGD, MYLK4, GTF2A1, SLC30A9, NACA4P, ID4, NEBL,
CD1E, CLDN8, MOB1B, SHOC2, PEX13, MAT2B, CCDC152, SLC35F5, NPY1R, TRIT1, C11orf71, POLR2M, BTC, MAP3K1, CTDSPL2, SPAG16, CTD-2290C23.1, ETFBKMT, AC002310.17, RAB14, RAB6A, SCAI, RP1-278E11.3, MKRN1, SRGAP2C,
STXBP3, HYCC2, PPIG, ZRANB2, SHPRH, PCDHB14, KIF21A, GIPC2, L3MBTL4, CTD-2287O16.1, OXR1, RASA2, RP11-569G9.7, CNTNAP3B, SEPSECS, EVI5, MEAF6, CPEB2, CNTD1, SEH1L, EAF1, KCTD3, HACE1, RETREG1, NFIA,
DNAJB14, AXIN2, DLG2, PEX11B, GTPBP10, GLCCI1, HDIP1, SNIP1, LRRC1, ZNF431, RPL31P11, OARD1, RWDD4, ARL5A, TMEM64, PPP6C, EPS15, EEF1AKMT2, TPRG1, HNRNPH1, PRKAA1, CLINT1, N4BP2L1, TMX3, GJA1,
ZBTB6, GABARAPL2, CLDND1, AFF1, ZNF548, TSNAX, BCAP29, TTC32, OTUD1, SLC19A2, YTHDF2, EIF4E3, MMD, BCL11A, BCL11B, FAM153A, IPMK, KLRF2, CCL15-CCL14, ATF1, RFFL, LMBRD2, APPBP2, SMIM13, CEP83,
PLEKHF2, SLC22A3, COIL, ARGLU1, LRRC75A, MTX3, TNFRSF13C, P2RY14, RWDD3, UGCG, MBNL2, SHLD2P1, MYB, ZNF418, CD9, RAB21, TMX1, SH3BP2, CD164, GNAI1, ZNF550, LSM14A, CILK1, TNFRSF19, CUL3,
TAPT1, CPEB3, SLC22A5, TSPAN13, ENDOU, CARNMT1, ARFIP1, OSBPL8, HAL, RNF149, PGAP1, GPRASP3, AC025335.1, RCOR3, SLC15A1, IL33, NPTN, RERGL, OCLN, PCMTD2, FOXN2, VBP1, TIFA, TAF1, PHYHIPL,
SSPN, AP1AR, THUMPD1, YPEL2, SMPDL3A, UVSSA, ATG14, SUDS3, RP11-35D5.4, GTF2IP1, FAM221A, MAPK8, USP6NL, RNPC3, GAL3ST4, TMBIM4, CCNT1, XK, GCH1, TMPRSS11GP, MAF, NPM1P37, PPM1A, MPP7, ZNF681,
LSM11, H3-3B, SLC16A10, SH3D19, PAQR3, THAP5, TRPM7, KRT77, YTHDC2, MBIP, ZC3H6, ABI1, RALA, NDFIP2, NUDT4, UBE2B, IER3IP1, RAB18, ZDHHC17, UBN2, ZDHHC21, RP11-504P24.3, TMEM65, MYLIP, SMAP1
